Organism: Homo sapiens
Source: Harmonizome dataset GO Biological Process Annotations 2025
Set type: biological process
Association: gene-biological process associations from curated gene annotations
Measurement: association by literature curation

Genes (14):
TRUB2 PUS3 RPUSD3 PUS7L NHP2 DKC1 PUS7 RPUSD2 NOP10 PUS10 PUS1 RPUSD4 TRUB1 PUSL1

Gene list: pseudouridine synthesis
The intramolecular conversion of uridine to pseudouridine within an RNA molecule. This posttranscriptional base modification occurs in tRNA, rRNA, and snRNAs. (Gene Ontology, GO_0001522)
Link: http://amigo.geneontology.org/amigo/term/GO:0001522
